Pathway: Corticosterone Methyl Oxidase I Deficiency (CMO I)
Species: Rattus norvegicus
Database: PathWhiz, Enrichment Map gene sets
Identifier: PW000553
Note: members projected from human orthologs

Genes (10):
Akr1c1 Akr1d1 Cyp11a1 Cyp11b2 Cyp11b3 Cyp17a1 Cyp21a1 Hsd11b1 Hsd11b2 Hsd3b1
